Organism: Homo sapiens
Source: Human Phenotype Ontology gene annotations

Genes with this phenotype in their diseases (1):
- SCN4A (sodium voltage-gated channel alpha subunit 4): Paramyotonia congenita of Von Eulenburg (ORPHA:684, frequent)

Phenotype: Cold paresis
Increased muscle weakness upon exposure to cold temperatures.
Identifier: HP:0031372
Parent terms: is a Muscle weakness
